# CHEMBL306412

Organism: Homo sapiens
Source: DSigDB
Evidence: Therapeutic Target Database

Inhibitor (6):
MMP1, MMP13, MMP2, MMP3, MMP8, MMP9
